# PMC7825356-8844261.f3.docx-281-SNAI1 SNAI1

Organism: Homo sapiens
Source: Enrichr library Rummagene transcription factors
Set type: gene sets mined from supplementary tables of open-access papers
Resource: https://rummagene.com/

Genes (54):
ADNP, ANKRD60, ANXA11, ATP9A, AURKA, BCAS1, BMP7, CASS4, CSTF1, CTCFL, CYP24A1, DLG5, DOK5, DPM1, EIF5A, EIF5AL1, FAM209A, FAM209B, MIMS2, MOCS3, NFATC2, NPEPL1, NUTM2A, NUTM2B, NUTM2D,
NUTM2E, NUTM2F, NUTM2G, PARD6B, PCK1, PEDS1, PEDS1-UBE2V1, PMEPA1, PPIF, PTPN1, RAB22A, RAE1, RBM38, RIPOR3, RPS24, SALL4, SFTPA1, SFTPA2, SPO11, STX16, TFAP2C, TMEM254, TSHZ2, VAPB, ZBP1,
ZCCHC24, ZFP64, ZMIZ1, ZNF217

Study: PMC7825356
